nephrotic syndrome type 23
Homo sapiens, Alliance of Genome Resources disease annotations

A familial nephrotic syndrome characterized by onset of proteinuria in the first or second decade of life, mesangial hypercellularity, focal segmental glomerulosclerosis, and effacement of podocyte foot processes that has material basis in homozygous or compound heterozygous mutation in the KIRREL1 gene on chromosome 1q23.1.

Identifier: DOID:0112266
Synonyms: KIRREL1-RELATED CONDITION; NPHS23
Parent terms: is a autosomal recessive disease; is a familial nephrotic syndrome
Evidence codes: IAGP association of genotype and phenotype

Associated genes (1):
- KIRREL1 (kirre like nephrin family adhesion molecule 1): implicated, IAGP
